Gene set: PMC8097933-12885 2021 8233 MOESM1 ESM.docx-0-SMAD4 SMAD4
Species: Homo sapiens
Database: Enrichr library Rummagene transcription factors
Study: PMC8097933
Set type: gene sets mined from supplementary tables of open-access papers
Resource: https://rummagene.com/

Genes (59):
- SMARCA4 (SWI/SNF related BAF chromatin remodeling complex subunit ATPase 4)
- SMARCB1 (SWI/SNF related BAF chromatin remodeling complex subunit B1)
- SMO (smoothened, frizzled class receptor)
- SMUG1 (single-strand-selective monofunctional uracil-DNA glycosylase 1)
- SOCS1 (suppressor of cytokine signaling 1)
- SOX11 (SRY-box transcription factor 11)
- SOX2 (SRY-box transcription factor 2)
- SRC (SRC proto-oncogene, non-receptor tyrosine kinase)
- SSX1 (SSX family member 1)
- SSX2 (SSX family member 2)
- SSX2B (SSX family member 2B)
- SSX3 (SSX family member 3)
- SSX4 (SSX family member 4)
- SSX4B (SSX family member 4B)
- SSX5 (SSX family member 5)
- SSX6P (SSX family member 6, pseudogene)
- SSX7 (SSX family member 7)
- SSX8P (SSX family member 8, pseudogene)
- SSX9P (SSX family member 9, pseudogene)
- STK11 (serine/threonine kinase 11)
- STK36 (serine/threonine kinase 36)
- SUFU (SUFU negative regulator of hedgehog signaling)
- SYK (spleen associated tyrosine kinase)
- SYNE1 (spectrin repeat containing nuclear envelope protein 1)
- TAF1 (TATA-box binding protein associated factor 1)
- TAF1L (TATA-box binding protein associated factor 1 like)
- TAL1 (TAL bHLH transcription factor 1, erythroid differentiation factor)
- TBX22 (T-box transcription factor 22)
- TCF12 (transcription factor 12)
- TCF3 (transcription factor 3)
- TCF7L1 (transcription factor 7 like 1)
- TCF7L2 (transcription factor 7 like 2)
- TCL1A (TCL1 family AKT coactivator A)
- TET1 (tet methylcytosine dioxygenase 1)
- TET2 (tet methylcytosine dioxygenase 2)
- TFE3 (transcription factor binding to IGHM enhancer 3)
- TGFBR2 (transforming growth factor beta receptor 2)
- TGM7 (transglutaminase 7)
- THBS1 (thrombospondin 1)
- TIMP3 (TIMP metallopeptidase inhibitor 3)
- TLR4 (toll like receptor 4)
- TLX1 (T cell leukemia homeobox 1)
- TNFAIP3 (TNF alpha induced protein 3)
- TNFRSF14 (TNF receptor superfamily member 14)
- TNK2 (tyrosine kinase non receptor 2)
- TOP1 (DNA topoisomerase I)
- TP53 (tumor protein p53)
- TPR (translocated promoter region, nuclear basket protein)
- TRIM24 (tripartite motif containing 24)
- TRIM33 (tripartite motif containing 33)
- TRIP11 (thyroid hormone receptor interactor 11)
- TRRAP (transformation/transcription domain associated protein)
- TSC1 (TSC complex subunit 1)
- TSC2 (TSC complex subunit 2)
- TSHR (thyroid stimulating hormone receptor)
- UBR5 (ubiquitin protein ligase E3 component n-recognin 5)
- UGT1A1 (UDP glucuronosyltransferase family 1 member A1)
- USP9X (ubiquitin specific peptidase 9 X-linked)
- VHL (von Hippel-Lindau tumor suppressor)
